Organism: Mus musculus
Source: Alliance of Genome Resources curated wild-type expression
Aspect: anatomical structure
Further genes annotated only to more specific terms: 304

Genes expressed here (161):
- Dpyd: (TS23, RNA in situ) PMID:21267068
- Mir376b: (TS25, RNA in situ) PMID:23136997
- Prr15: (TS23, RNA in situ) PMID:12768423; (TS28, RNA in situ) PMID:12768423; 2 more
- Epha4: (TS27, RT-PCR) PMID:12684176
- Heyl: (TS20, RNA in situ) PMID:18291358
- Rpl35a: (TS23, RNA in situ) PMID:21267068
- Dusp6: (TS22, RNA in situ) PMID:18058922; (TS20, RNA in situ) PMID:18058922
- Rdh10: (TS26, RNA in situ) PMID:18399539; (TS26, RT-PCR) PMID:18399539; 1 more
- Noxo1: (TS23, RNA in situ) PMID:21267068
- Aqp4: (TS26, RT-PCR) PMID:12031518; (TS28, RT-PCR) PMID:12031518; 2 more
- Nox3: (TS25, RT-PCR) PMID:27792272; (TS25, immunohistochemistry) PMID:27792272
- Hmx2: (TS19, knock-in reporter) PMID:11748138; (TS20, knock-in reporter) PMID:11748138
- Cyp26b1: (TS26, RT-PCR) PMID:16615129; (TS28, RT-PCR) PMID:16615129
- Oc90: (TS25, RT-PCR) PMID:27792272; (TS25, RT-PCR) PMID:21655225
- Mir224: (TS24, RT-PCR) PMID:24470395; (TS28, RT-PCR) PMID:24470395; 1 more
- Vegfd: (TS20, RNA in situ) PMID:9622638
- Itga3: (TS27, immunohistochemistry) PMID:11891657; (TS26, immunohistochemistry) PMID:11891657; 2 more
- Otog: (TS21, immunohistochemistry) PMID:11506947; (TS28, knock-in reporter) PMID:11506947
- Thbs1: (TS28, RT-PCR) PMID:24460873
- Thbs2: (TS28, RT-PCR) PMID:24460873
- Dnajc5b: (TS28, RT-PCR) PMID:26341476
- Cyp26a1: (TS26, western) PMID:16615129; (TS22, RNA in situ) PMID:16615129; 3 more
- Tectb: (TS27, RNA in situ) PMID:10023815; (TS22, RNA in situ) PMID:10023815
- Lhfpl5: (TS28, RT-PCR) PMID:15905332; (TS27, knock-in reporter) PMID:17876667; 1 more
- Mia: (TS25, RT-PCR) PMID:11161796
- Chd7: (TS22, RNA in situ) PMID:16207732; (TS22, knock-in reporter) PMID:17334657
- Bsnd: (TS26, RNA in situ) PMID:11687798
- Trip10: (TS23, RNA in situ) PMID:21267068
- Barhl1: (TS22, RNA in situ) PMID:12091321; (TS24, knock-in reporter) PMID:12091321; 1 more
- Ephb6: (TS27, RT-PCR) PMID:12684176
- Tbx3: (TS20, RNA in situ) PMID:33795231; (TS19, RNA in situ) PMID:33795231; 2 more
- Clu: (TS21, RNA in situ) PMID:15031101
- Aqp9 (aquaporin 9): (TS28, RT-PCR) PMID:12031518
- Dct: (TS27, RNA in situ) PMID:7619726
- Ntmt2: (TS20, RNA in situ) PMID:39349721
- Negr1: (TS20, RNA in situ) PMID:39349721
- Mir181a-1: (TS26, RT-PCR) PMID:26341476
- Mir183: (TS20, RNA in situ) PMID:19602392; (TS22, RNA in situ) PMID:19602392
- Efna1: (TS27, RT-PCR) PMID:12684176
- Litaf: (TS23, RNA in situ) PMID:21267068
- Tbx18: (TS23, RNA in situ) PMID:21267068
- Slc26a7: (TS23, RNA in situ) PMID:21267068
- Jag1: (TS21, immunohistochemistry) PMID:25778822; (TS23, RNA in situ) PMID:21267068; 1 more
- Myo15a: (TS27, RNA in situ) PMID:22105175
- Mir148a: (TS26, RT-PCR) PMID:26341476
- Efna5: (TS27, RT-PCR) PMID:12684176
- Mitf: (TS26, RT-PCR) PMID:26341476
- Gfi1: (TS20, RNA in situ) PMID:12441305; (TS20, immunohistochemistry) PMID:12441305
- Gata2: (TS22, RNA in situ) PMID:15499560
- Otx1: (TS20, RNA in situ) PMID:19842177; (TS19, RNA in situ) PMID:19842177
- Ier2: (TS23, RNA in situ) PMID:21267068
- Enpp2: (TS28, RT-PCR) PMID:26341476
- Tekt2: (TS28, RNA in situ) PMID:21519551; (TS23, RNA in situ) PMID:21519551
- Epha8: (TS27, RT-PCR) PMID:12684176
- Rbm24: (TS27, immunohistochemistry) PMID:30133047
- Dtna: (TS23, RNA in situ) PMID:21267068; (TS23, immunohistochemistry) PMID:15261837
- Efna2: (TS27, RT-PCR) PMID:12684176
- Esrrb: (TS24, RNA in situ) PMID:18179891
- Boc: (TS27, RNA in situ) PMID:29139542; (TS23, RNA in situ) PMID:29139542
- Dlx2: (TS20, RNA in situ) PMID:7893603
- Mirc35hg: (TS24, RT-PCR) PMID:28819115; (TS28, RT-PCR) PMID:28819115; 1 more
- Epha2: (TS27, RT-PCR) PMID:12684176
- Ptx3: (TS27, western) PMID:24470395
- Lum: (TS21, RNA in situ) PMID:15031101; (TS25, RNA in situ) PMID:15031101
- Aqp3: (TS26, RT-PCR) PMID:12031518; (TS27, RT-PCR) PMID:12031518; 2 more
- Fgf10: (TS19, RNA in situ) PMID:12761848
- Cacna1d: (TS24, RNA in situ) PMID:19959638
- Malat1: (TS24, RT-PCR) PMID:28819115; (TS28, RT-PCR) PMID:28819115; 1 more
- Ca14: (TS27, RNA in situ) PMID:23233153
- Pou4f3 (POU domain, class 4, transcription factor 3): (TS22, immunohistochemistry) PMID:9735355; (TS23, immunohistochemistry) PMID:9735355; 1 more
- Aldh8a1: (TS28, RT-PCR) PMID:16615129; (TS26, RT-PCR) PMID:16615129
- Cyp3a11: (TS23, RNA in situ) PMID:21267068
- Pax2: (TS24, RNA in situ) PMID:19540218; (TS21, immunohistochemistry) PMID:30410537; 1 more
- Otor: (TS25, RT-PCR) PMID:11161796
- Myo7a: (TS21, immunohistochemistry) PMID:9735355; (TS21, immunohistochemistry) PMID:14534255; 11 more
- Kncn: (TS22, immunohistochemistry) PMID:15855039
- Epha6: (TS27, RT-PCR) PMID:12684176
- Bmp4: (TS19, RNA in situ) PMID:19842177; (TS23, RNA in situ) PMID:15652707; 1 more
- Epha5: (TS27, RT-PCR) PMID:12684176
- Ephb4: (TS27, RT-PCR) PMID:12684176
- Smpx: (TS23, RNA in situ) PMID:21519551; (TS28, RNA in situ) PMID:21519551
- Tsc22d3 (TSC22 domain family, member 3): (TS23, RNA in situ) PMID:21267068
- Mir182: (TS22, RNA in situ) PMID:19602392; (TS20, RNA in situ) PMID:19602392
- Irx2: (TS23, RNA in situ) PMID:21267068
- Efna3: (TS27, RT-PCR) PMID:12684176
- Dipk1c: (TS23, RNA in situ) PMID:21267068
- Gata3un: (TS27, RT-PCR) PMID:28819115; (TS28, RT-PCR) PMID:28819115; 1 more
- Efnb3: (TS27, RT-PCR) PMID:12684176
- Ucp1: (TS28, RT-PCR) PMID:26341476
- Aqp1: (TS26, RT-PCR) PMID:12031518; (TS22, RT-PCR) PMID:12031518; 3 more
- Aqp2: (TS21, immunohistochemistry) PMID:11081612
- Mir18: (TS28, RT-PCR) PMID:26341476; (TS26, RT-PCR) PMID:26341476
- Aldh1a3: (TS28, western) PMID:16615129; (TS28, RT-PCR) PMID:16615129; 3 more
- Tmc2: (TS28, RNA in situ) PMID:22105175
- Aldh1a1: (TS28, RT-PCR) PMID:16615129; (TS26, RT-PCR) PMID:16615129
- Itga6: (TS20, immunohistochemistry) PMID:11891657; (TS22, immunohistochemistry) PMID:11891657; 2 more
- Aqp5: (TS22, RT-PCR) PMID:12031518; (TS28, RT-PCR) PMID:12031518; 2 more
- Slc7a14: (TS26, RNA in situ) PMID:35394837
- Foxg1: (TS19, knock-in reporter) PMID:19842177
- Myo6: (TS21, immunohistochemistry) PMID:9735355; (TS21, immunohistochemistry) PMID:10364557; 2 more
- Kctd12 (potassium channel tetramerisation domain containing 12): (TS28, immunohistochemistry) PMID:15357420
- Aldh1a2: (TS26, RT-PCR) PMID:18399539; (TS26, RT-PCR) PMID:16615129; 5 more
- Gata3: (TS22, RNA in situ) PMID:15499560; (TS19, RNA in situ) PMID:15499560
- Ephb1: (TS27, RT-PCR) PMID:12684176
- Ca3: (TS28, RNA in situ) PMID:23233153
- Sparcl1 (SPARC-like 1): (TS25, RT-PCR) PMID:27792272
- Hes5: (TS20, RNA in situ) PMID:19373512
- Ephb2: (TS27, RT-PCR) PMID:12684176; (TS28, knock-in reporter) PMID:10839360
- Tbx2: (TS20, RNA in situ) PMID:33795231; (TS20, immunohistochemistry) PMID:33795231
- Lrig2: (TS20, knock-in reporter) PMID:24086156; (TS28, knock-in reporter) PMID:24086156; 1 more
- Slc52a3: (TS23, RNA in situ) PMID:21267068
- Paqr4: (TS23, RNA in situ) PMID:21267068
- Lfng: (TS23, RNA in situ) PMID:29139542; (TS23, RNA in situ) PMID:15652707
- Tecta: (TS22, RNA in situ) PMID:10023815
- Dlx5: (TS19, RNA in situ) PMID:15105372
- Pde1c: (TS28, RT-PCR) PMID:26341476
- Id1: (TS27, immunohistochemistry) PMID:18652815; (TS23, immunohistochemistry) PMID:18652815
- Lypd1: (TS23, RNA in situ) PMID:21267068
- Efnb2: (TS27, RT-PCR) PMID:12684176
- Ttr: (TS28, RT-PCR) PMID:26341476; (TS26, RT-PCR) PMID:26341476
- Msrb3: (TS23, RNA in situ) PMID:21267068
- Tmem14c: (TS23, RNA in situ) PMID:21267068
- Vgll3: (TS25, RNA in situ) PMID:19118645
- Sox2: (TS20, RNA in situ) PMID:40774603; (TS27, immunohistochemistry) PMID:26988140; 3 more
- Epha7: (TS27, RT-PCR) PMID:12684176
- Grxcr1: (TS28, RT-PCR) PMID:26341476
- Lrrn3: (TS23, RNA in situ) PMID:21267068
- Lmo1: (TS22, RNA in situ) PMID:16597514; (TS25, RNA in situ) PMID:16597514; 4 more
- Otol1: (TS25, RT-PCR) PMID:21655225; (TS25, RT-PCR) PMID:27792272
- Dlx3: (TS20, RNA in situ) PMID:7893603
- Slc2a1: (TS23, RNA in situ) PMID:21267068
- Itgb4: (TS26, immunohistochemistry) PMID:11891657
- Gas1: (TS23, RNA in situ) PMID:29139542; (TS27, RNA in situ) PMID:29139542
- Ptch1: (TS20, RNA in situ) PMID:29139542
- Cidea: (TS26, RT-PCR) PMID:26341476
- Epha3: (TS27, RT-PCR) PMID:12684176
- Lmo4 (LIM domain only 4): (TS21, RNA in situ) PMID:16597514; (TS27, RNA in situ) PMID:16597514
- Cdon (cell adhesion associated, oncogene regulated): (TS27, RNA in situ) PMID:29139542
- Pcsk5: (TS26, RNA in situ) PMID:20882679
- Mir135b (microRNA 135b): (TS26, knock-in reporter) PMID:22570807
- Odr4: (TS23, RNA in situ) PMID:21267068
- Prl2b1: (TS23, RNA in situ) PMID:21267068
- Ca13: (TS28, RNA in situ) PMID:23233153
- Ccdc50: (TS27, immunohistochemistry) PMID:17503326; (TS28, immunohistochemistry) PMID:17503326; 1 more
- Lsamp: (TS20, RNA in situ) PMID:39349721
- Ror1: (TS22, immunohistochemistry) PMID:27162350
- Aqp7: (TS28, RT-PCR) PMID:12031518
- Ca8: (TS27, RNA in situ) PMID:23233153
- Mrps18c: (TS23, RNA in situ) PMID:21267068
- Pten: (TS23, immunohistochemistry) PMID:20727948
- Efnb1: (TS27, RT-PCR) PMID:12684176
- C330002G04Rik: (TS22, RNA in situ) PMID:17540781
- Atoh1 (atonal bHLH transcription factor 1): (TS21, immunohistochemistry) PMID:11973280; (TS27, RNA in situ) PMID:12091321; 1 more
- Sox10: (TS25, knock-in reporter) PMID:19748502; (TS20, knock-in reporter) PMID:23684581; 1 more
- Slc44a2: (TS28, RT-PCR) PMID:21986210
- Calb2: (TS24, immunohistochemistry) PMID:12142028; (TS25, immunohistochemistry) PMID:9735355
- Mir96: (TS22, RNA in situ) PMID:19602392; (TS20, RNA in situ) PMID:19602392
- Rara: (TS24, RNA in situ) PMID:12464434; (TS22, RNA in situ) PMID:12464434
- BB283400: (TS27, RT-PCR) PMID:28819115; (TS28, RT-PCR) PMID:28819115; 1 more
- Ephb3: (TS27, RT-PCR) PMID:12684176
- Ptprq: (TS28, immunohistochemistry) PMID:14534255; (TS21, immunohistochemistry) PMID:14534255

Structure: inner ear vestibular component
Identifier: EMAPA:17286
Parent terms: part of inner ear; part of vestibular system
Child terms with annotated genes: ductus reuniens (2); saccule (149); utricle (240); semicircular canal (194); vestibular component epithelium (42); vestibular component mesenchyme (62); macula of vestibular component (58)
